Organism: Sus scrofa
Source: Gene Ontology annotations
Aspect: molecular function
Evidence codes: IEA electronic annotation; ISS sequence or structural similarity

Genes annotated directly (1):
- ACY1: enables, IEA; ISS

Genes annotated directly: enables, IEA (4):
FAAH CAT PM20D1 LOC100519130

GO term: aminoacylase activity
Catalysis of the reaction: an N-acyl-L-amino acid + H2O = a carboxylate + an L-amino acid.
Identifier: GO:0004046
Parent terms: is a hydrolase activity, acting on carbon-nitrogen (but not peptide) bonds, in linear amides
